# Earache

Organism: Homo sapiens
Source: DisGeNET, all sources
Class: Sign or Symptom

Score 0.1 to 0.3 (4):
NF2 PDGFB SMARCB1 SUFU

Score below 0.1, mostly text-mined (2):
- NHS (NHS actin remodeling regulator)
- BATF2 (basic leucine zipper ATF-like transcription factor 2)

UMLS: C0013456
